cellular response to interleukin-13
Bos taurus, Gene Ontology annotations

Any process that results in a change in state or activity of a cell (in terms of movement, secretion, enzyme production, gene expression, etc.) as a result of an interleukin-13 stimulus.

Identifier: GO:0035963
Synonyms: cellular response to IL-13
Parent terms: is a response to interleukin-13; is a cellular response to cytokine stimulus
Child terms with annotated genes: interleukin-13-mediated signaling pathway (3)
Aspect: biological process
Evidence codes: IEA electronic annotation; ISS sequence or structural similarity

Genes annotated directly (2):
- ALOX15 (arachidonate 15-lipoxygenase): involved in, ISS
- SHPK (sedoheptulokinase): involved in, IEA

Further genes annotated to more specific terms (3):
- IL13 (interleukin 13)
- IL13RA1 (interleukin 13 receptor subunit alpha 1)
- STAT6 (signal transducer and activator of transcription 6)
